# peroxisomal matrix

Organism: Drosophila melanogaster
Source: Gene Ontology annotations
Aspect: cellular component
Evidence codes: IBA biological aspect of ancestor; IEA electronic annotation; ISS sequence or structural similarity

The volume contained within the membranes of a peroxisome; in many cells the matrix contains a crystalloid core largely composed of urate oxidase.

Genes annotated directly (7):
- Cat (Catalase): located in, ISS; IEA
- CG8032 (uncharacterized protein): located in, ISS
- Daao2 (D-amino acid oxidase 2): located in, IEA
- Dci (Dodecenoyl-CoA delta-isomerase): is active in, IBA
- Hao (Hydroxyacid oxidase): is active in, IBA
- Pex5 (Peroxin 5): located in, IEA
- Pex7 (Peroxin 7): is active in, IBA | located in, IEA

Identifier: GO:0005782
Synonyms: peroxisomal lumen
Parent terms: is a microbody lumen; part of peroxisome
